GO term: rhamnose catabolic process
Species: Escherichia coli K-12
Database: Gene Ontology annotations
Description: The chemical reactions and pathways resulting in the breakdown of rhamnose, the hexose 6-deoxy-L-mannose.
Identifier: GO:0019301
Synonyms: rhamnose breakdown; rhamnose catabolism; rhamnose degradation
Parent terms: is a hexose catabolic process
Aspect: biological process
Evidence codes: IBA biological aspect of ancestor; IDA direct assay; IEA electronic annotation; IEP expression pattern; IMP mutant phenotype

Genes annotated directly (7):
- rhaD (rhamnulose-1-phosphate aldolase): acts upstream of or within, IMP PMID:5341476 | involved in, IEA; IBA
- rhaA (L-rhamnose isomerase): acts upstream of or within, IMP PMID:5341476 | involved in, IBA; IEA
- rhaM (L-rhamnose mutarotase): acts upstream of or within, IMP PMID:15876375 | involved in, IBA
- fucO (L-1,2-propanediol oxidoreductase): acts upstream of or within, IEP PMID:7016842
- rhaB (rhamnulokinase): acts upstream of or within, IMP PMID:5341476 | involved in, IDA PMID:14264882; IEA; IBA
- fucK (L-fuculokinase): involved in, IBA
- aldA (aldehyde dehydrogenase A): acts upstream of or within, IMP PMID:3298215 | involved in, IEA
